GO term: endochitinase activity
Species: Danio rerio
Database: Gene Ontology annotations
Description: Catalysis of the hydrolysis of nonterminal (1->4)-beta linkages of N-acetyl-D-glucosamine (GlcNAc) polymers of chitin and chitodextrins. Typically, endochitinases cleave randomly within the chitin chain.
Identifier: GO:0008843
Synonyms: 1,4-beta-poly-N-acetylglucosaminidase; chitinase; chitodextrinase; poly-beta-glucosaminidase
Parent terms: is a chitinase activity
Aspect: molecular function
Evidence codes: IEA electronic annotation

Genes annotated directly (2):
- chia.6 (chitinase, acidic.6): enables, IEA
- ovgp1 (oviductal glycoprotein 1): enables, IEA
